Organism: Homo sapiens
Source: miEAA, miRPathDB GO Biological process mature

microRNAs (2):
hsa-miR-206, hsa-miR-1-3p

microRNA set: pentose biosynthetic process
